Organism: Homo sapiens
Source: Rat Genome Database disease ontology annotations
Evidence codes: IAGP association of genotype and phenotype

Genes annotated directly (1):
- NAE1 (NEDD8 activating enzyme E1 subunit 1): IAGP from OMIM; IAGP from ClinVar PMID:25741868; IAGP from ClinVar PMID:36608681

Disease: NEURODEVELOPMENTAL DISORDER WITH DYSMORPHIC FACIES AND ISCHIOPUBIC HYPOPLASIA
This disease is an autosomal recessive disorder characterized by dysmorphic facies, ischiopubic hypoplasia, and moderate to severe global developmental delay. Affected individuals show episodic regression during periods of stress, including seizures or infection. Brain imaging shows diminished white matter volume, enlarged ventricles, and thin corpus callosum.
Identifier: DOID:9005238
Synonyms: NEDFIH
Parent terms: is a bone development disease; is a Facies; is a Neurodevelopmental Disorders
